Organism: Homo sapiens
Source: Human Reference Atlas ASCT+B tables
Organ: allen brain
References: Siletti, Kimberly et al. 2022. "Transcriptomic diversity of cell types across the adult human brain." bioRxiv. https://doi.org/10.1101/2022.10.12.511898; https://doi.org/10.1101/2022.10.12.511898

Gene markers (2):
PENK, LINC00534

Cell type: MSN_213, allen brain
Located in: gray matter of forebrain
